Disease: Giant Cell Fibroblastoma
Species: Homo sapiens
Database: DisGeNET, all sources
UMLS: C3693482
Class: Neoplastic Process

Score 0.3 or more (1):
- PDGFB (platelet derived growth factor subunit B)

Score 0.1 to 0.3 (2):
- CD34 (CD34 molecule)
- COL1A1 (collagen type I alpha 1 chain)

Score below 0.1, mostly text-mined (74):
- PDGFRB (platelet derived growth factor receptor beta)
- TP53 (tumor protein p53)
- EGFR (epidermal growth factor receptor)
- ESR1 (estrogen receptor 1)
- PTK2B (protein tyrosine kinase 2 beta)
- KIT (KIT proto-oncogene, receptor tyrosine kinase)
- MKI67 (marker of proliferation Ki-67)
- PDGFRA (platelet derived growth factor receptor alpha)
- VIM (vimentin)
- MIB1 (MIB E3 ubiquitin protein ligase 1)
- PDGFD (platelet derived growth factor D)
- ACTB (actin beta)
- ADA (adenosine deaminase)
- AKT1 (AKT serine/threonine kinase 1)
- AR (androgen receptor)
- CCND1 (cyclin D1)
- CD38 (CD38 molecule)
- CDK4 (cyclin dependent kinase 4)
- CDKN2A (cyclin dependent kinase inhibitor 2A)
- COL6A3 (collagen type VI alpha 3 chain)
- VCAN (versican)
- CTAG1B (cancer/testis antigen 1B)
- CCN2 (cellular communication network factor 2)
- CTNNB1 (catenin beta 1)
- DES (desmin)
- EIF4EBP1 (eukaryotic translation initiation factor 4E binding protein 1)
- ERG (ETS transcription factor ERG)
- ETV6 (ETS variant transcription factor 6)
- F13A1 (coagulation factor XIII A chain)
- MTOR (mechanistic target of rapamycin kinase)
- GPR4 (G protein-coupled receptor 4)
- HTC2 (hypertrichosis 2 (generalized, congenital))
- INSR (insulin receptor)
- MDM2 (MDM2 proto-oncogene)
- MME (membrane metalloendopeptidase)
- MSH2 (mutS homolog 2)
- NTRK1 (neurotrophic receptor tyrosine kinase 1)
- NTRK3 (neurotrophic receptor tyrosine kinase 3)
- OMD (osteomodulin)
- PGR (progesterone receptor)
- PRKCA (protein kinase C alpha)
- PTEN (phosphatase and tensin homolog)
- S100A1 (S100 calcium binding protein A1)
- S100B (S100 calcium binding protein B)
- SNAI1 (snail family transcriptional repressor 1)
- STAT3 (signal transducer and activator of transcription 3)
- STAT5A (signal transducer and activator of transcription 5A)
- TFE3 (transcription factor binding to IGHM enhancer 3)
- TGFB1 (transforming growth factor beta 1)
- TGFBR2 (transforming growth factor beta receptor 2)
- TLE1 (TLE family member 1, transcriptional corepressor)
- TNF (tumor necrosis factor)
- TP73 (tumor protein p73)
- FZD4 (frizzled class receptor 4)
- GPR65 (G protein-coupled receptor 65)
- USP6 (ubiquitin specific peptidase 6)
- POSTN (periostin)
- NES (nestin)
- LPAR3 (lysophosphatidic acid receptor 3)
- CD274 (CD274 molecule)
- MAP3K7CL (MAP3K7 C-terminal like)
- LGR6 (leucine rich repeat containing G protein-coupled receptor 6)
- MRGPRX3 (MAS related GPR family member X3)
- MRGPRX4 (MAS related GPR family member X4)
- GPR151 (G protein-coupled receptor 151)
- OXER1 (oxoeicosanoid receptor 1)
- GPRC6A (G protein-coupled receptor class C group 6 member A)
- CTAG1A (cancer/testis antigen 1A)
- MRGPRX1 (MAS related GPR family member X1)
- MIR205 (microRNA 205)
- MIR21 (microRNA 21)
- VN1R17P (vomeronasal 1 receptor 17 pseudogene)
- GPR166P (G protein-coupled receptor 166, pseudogene)
- H3P10 (H3 histone pseudogene 10)
